X-linked deafness 1
Caenorhabditis elegans, Alliance of Genome Resources disease annotations

An X-linked nonsyndromic deafness characterized by congenital profound sensorineural hearing loss in males and mild to moderate high-frequency hearing loss in heterozygous females that has material basis in mutation in the PRPS1 gene on chromosome Xq22.3.

Identifier: DOID:0111739
Synonyms: DFN2; DFNX1; hearing loss, X-linked 1; X-linked deafness 2, sensorineural congenital
Parent terms: is a X-linked nonsyndromic deafness
Evidence codes: IEA electronic annotation

Associated genes (1):
- prps-1 (ribose-phosphate diphosphokinase): implicated via orthology, IEA based on PRPS1 (Hsa), Prps1 (Mmu), prps1a (Dre), prps1b (Dre)
